Organism: Mus musculus
Source: miEAA, miRTarBase mature

microRNAs (3):
mmu-miR-325-3p mmu-miR-466f-3p mmu-miR-503-5p

microRNA set: Taok3
